GO term: anaphase-promoting complex assembly
Species: Saccharomyces cerevisiae S288C
Database: Gene Ontology annotations
Description: The aggregation, arrangement and bonding together of a set of components to form an anaphase-promoting complex.
Identifier: GO:1904824
Synonyms: anaphase promoting complex assembly; anaphase promoting complex formation; anaphase-promoting complex formation; cyclosome assembly; cyclosome formation
Parent terms: is a protein-containing complex assembly
Aspect: biological process
Evidence codes: IMP mutant phenotype

Genes annotated directly (1):
- SWM1 (Swm1p): involved in, IMP PMID:15060174
